GO term: establishment of T cell polarity
Species: Bos taurus
Database: Gene Ontology annotations
Description: The directed orientation of T cell signaling molecules and associated membrane rafts towards a chemokine gradient or a contact point with antigen presenting cell.
Identifier: GO:0001768
Synonyms: establishment of T lymphocyte polarity; establishment of T-cell polarity; establishment of T-lymphocyte polarity; T cell polarization; T lymphocyte polarization; T-cell polarization
Parent terms: is a establishment of lymphocyte polarity; part of T cell activation
Aspect: biological process
Evidence codes: IEA electronic annotation

Genes annotated directly (2):
- TRAF3IP2 (TRAF3 interacting protein 2): involved in, IEA
- SCRIB (scribble planar cell polarity protein): involved in, IEA
